# platelet activating factor biosynthetic process

Organism: Gallus gallus
Source: Gene Ontology annotations
Aspect: biological process
Evidence codes: IEA electronic annotation

The chemical reactions and pathways resulting in the formation of platelet activating factor, 1-O-alkyl-2-acetyl-sn-glycerol 3-phosphocholine, where alkyl = hexadecyl or octadecyl. Platelet activating factor is an inflammatory mediator released from a variety of cells in response to various stimuli.

Genes annotated directly (1):
- PLA2G4A (phospholipase A2 group IVA): involved in, IEA

Identifier: GO:0006663
Synonyms: PAF biosynthesis; PAF biosynthetic process; platelet activating factor anabolism; platelet activating factor biosynthesis; platelet activating factor formation; platelet activating factor synthesis
Parent terms: is a ether lipid biosynthetic process; is a platelet activating factor metabolic process; is a glycerophospholipid biosynthetic process
